# activin binding

Organism: Homo sapiens
Source: Harmonizome dataset GO Molecular Function Annotations 2015
Set type: molecular function

Interacting selectively and non-covalently with activin, a dimer of inhibin-beta subunits. (Gene Ontology, GO_0048185)

Genes (12):
FSTL3, ACVR2A, ACVR1, ACVRL1, ACVR2B, FST, ACVR1B, SMAD7, SMURF1, TGFBR3, ENG, FKBP1A

Link: http://amigo.geneontology.org/amigo/term/GO:0048185
